# lower jaw epithelium

Organism: Mus musculus
Source: Alliance of Genome Resources curated wild-type expression
Aspect: anatomical structure

Genes expressed here (20):
- Atp6v1b1 (ATPase, H+ transporting, lysosomal V1 subunit B1): (TS23, RNA in situ) PMID:21267068
- Cdh1 (cadherin 1): (TS22, immunohistochemistry) PMID:36181694
- Clcf1 (cardiotrophin-like cytokine factor 1): (TS24, RNA in situ) PMID:15683542
- Crlf1 (cytokine receptor-like factor 1): (TS24, RNA in situ) PMID:15683542
- Cxcr4 (C-X-C motif chemokine receptor 4): (TS22, RNA in situ) PMID:10479460
- Dpyd (dihydropyrimidine dehydrogenase): (TS23, RNA in situ) PMID:21267068
- Eda (ectodysplasin-A): (TS22, immunohistochemistry) PMID:36699680; (TS23, immunohistochemistry) PMID:36699680
- Fgf9 (fibroblast growth factor 9): (TS22, RNA in situ) PMID:16123981
- Gpx7 (glutathione peroxidase 7): (TS23, RNA in situ) PMID:21267068
- Lgr5 (leucine rich repeat containing G protein coupled receptor 5): (TS21, RNA in situ) PMID:9920770
- Msx1 (msh homeobox 1): (TS23, RNA in situ) PMID:23055979
- Nkx2-3 (NK2 homeobox 3): (TS22, RNA in situ) PMID:9142493
- Shh (sonic hedgehog signaling molecule): (TS22, immunohistochemistry) PMID:36699680
- Smo (smoothened, frizzled class receptor): (TS22, immunohistochemistry) PMID:21859383
- Tfap2a (transcription factor AP-2, alpha): (TS22, RNA in situ) PMID:33460639; (TS21, RNA in situ) PMID:33460639
- Tfap2b (transcription factor AP-2 beta): (TS22, RNA in situ) PMID:33460639; (TS21, RNA in situ) PMID:33460639
- Tgfbr1 (transforming growth factor, beta receptor I): (TS23, immunohistochemistry) PMID:9879710; (TS21, immunohistochemistry) PMID:9879710; 2 more
- Tgfbr2 (transforming growth factor, beta receptor II): (TS23, immunohistochemistry) PMID:9879710; (TS22, immunohistochemistry) PMID:9879710; 2 more
- Tlx1 (T cell leukemia, homeobox 1): (TS21, RNA in situ) PMID:7908826
- Traf3 (TNF receptor-associated factor 3): (TS21, RNA in situ) PMID:12711536

Further genes annotated to more specific terms (221):
Acp5, Agrn, Alcam, Alpl, Amelx, Apcdd1, Axin2, Bcl11b, Becn1, Bmp2, Bmp4, Bmp7, Bmpr1a, Bmpr1b, Bmpr2, Bnc2, Brd9, Bsg, Casp12, Casp3, Cav1, Ccn2, Cdh3, Cdk4, Cdkn1a,
Chrd, Cldn1, Cldn10, Cldn4, Cldn6, Cldn7, Cnbp, Col18a1, Col4a1, Col4a2, Col4a5, Col4a6, Cpne7, Crabp1, Crabp2, Ctnnb1, Dab1, Dact2, Dhrs3, Dkk3, Dlx2, Dlx3, Dlx5, Dmp1, Dnaja1,
Dsg1a, Dsg2, Dspp, Dst, Eaf2, Edar, Egfl6, Egfr, Egr1, Ehmt2, Emx2, Enpp2, Epas1, Etv5, Fam20c, Fgf4, Fgfr2, Fli1, Foxb1, Foxc1, Foxj1, Fras1, Frem1, Fst, Fubp1,
Fxn, Gapdh, Gli1, Gnrh1, Grem1, Gtf2i, Gtf2ird1, Gtf2ird2, Hey1, Hey2, Hhip, Hif1a, Hmga2, Hnrnpab, Hnrnpr, Hoxb6, Hoxc12, Hs6st1, Hsp90aa1, Hsp90ab1, Hspa8, Hspg2, Id3, Irx1, Itgb5,
Jup, Kctd1, Kdr, Klf4, Lama2, Lama3, Lama5, Lamb1, Lamb2, Lamb3, Lamc1, Lamc2, Lamc3, Lef1, Lin28a, Lin28b, Loricrin, Lrp4, Lsm4, Ltbp3, Map1lc3a, Mcm2, Mcm5, Mcm7, Mdk,
Mid1, Mki67, Msx2, mt-Atp6, Mxi1, Myc, Nectin1, Nid1, Nid2, Nog, Notch1, Notch2, Npnt, Nt5e, Ntn1, Ntn3, Ntn4, Nucleolin, Ocln, Pa2g4, Papln, Pcdhga12, Pcna, Pcp4, Pdgfa,
Pdgfra, Pdgfrb, Pdlim7, Perp, Pgk1, Pitx1, Pitx2, Pitx3, Pkp1, Prkar1a, Prnp, Ptch1, Ptch2, Rell2, Reln, Rogdi, Rpl21, Rps10, Runx1, Runx3, Sack1h, Satb2, Sdc1, Sdc2, Sdc3,
Sdc4, Set, Slc10a7, Slc20a1, Slc26a2, Slc2a1, Slc2a2, Slc34a2, Slit1, Smoc1, Smoc2, Sost, Sostdc1, Sox2, Spry2, Spry4, Sulf1, Taf10, Tbx1, Tead1, Tgfb1, Tgfb2, Tjp1, Tjp2, Tmsb10,
Tmsb4x, Tnfrsf19, Tor1aip2, Traf1, Traf2, Traf4, Traf6, Tuft1, Vsnl1, Vwa1, Vwc2, Wnt10a, Wnt10b, Wnt11, Wnt3a, Wnt4, Wnt6, Wnt7a, Ybx3, Yeats4, Zfp36l1

Identifier: EMAPA:35516
Parent terms: is a jaw epithelium; part of lower jaw
Child terms with annotated genes: lower jaw gingiva epithelium (5); lower jaw tooth epithelium (230)
